Phenotype: abnormal circulating triglyceride level
Species: Mus musculus
Database: Mouse Genome Informatics, Mammalian Phenotype annotations of single-gene genotypes
Description: abnormal concentration of naturally occurring esters of three fatty acids and glycerol in the blood; triglycerides are widespread in adipose tissue, commonly circulate in the blood in the form of lipoproteins, and are involved in the process of bidirectional transference of adipose fat and blood glucose with the liver
Identifier: MP:0011969
Parent terms: is a abnormal triglyceride level; is a abnormal circulating lipid level
Child terms with annotated genes: increased circulating triglyceride level (266); decreased circulating triglyceride level (255)
Further genes annotated only to more specific terms: 496

Genes whose perturbation gives this phenotype (5):
- Ffar1 (free fatty acid receptor 1): Ffar1<tm1Heed>/Ffar1<tm1Heed> PMID:16054069
- Gfral (GDNF family receptor alpha like): Gfral<tm1Lex>/Gfral<tm1Lex> PMID:28953886
- Ncoa6 (nuclear receptor coactivator 6): Ncoa6<tm2Jxu>/Ncoa6<tm2Jxu> PMID:17908797
- Pex11a (peroxisomal biogenesis factor 11 alpha): Pex11a<tm1Itl>/Pex11a<tm1Itl> PMID:23169785
- Pnpla7 (patatin-like phospholipase domain containing 7): Pnpla7<tm1.2Murm>/Pnpla7<tm1.2Murm> PMID:36719796
